# PRDX6

Organism: Homo sapiens
Source: miEAA, NPInter mature

microRNAs (5):
hsa-miR-4284, hsa-miR-149-3p, hsa-miR-1205, hsa-miR-34a-3p, hsa-miR-570-3p
